microRNA set: protein homodimerization activity (GO:0042803)
Species: Mus musculus
Database: miEAA, GO Annotations indirect mature

microRNAs (427):
mmu-miR-344e-3p, mmu-miR-27b-3p, mmu-miR-129-1-3p, mmu-miR-3068-5p, mmu-miR-3062-5p, mmu-miR-326-3p, mmu-miR-129-5p, mmu-miR-28b, mmu-miR-16-5p, mmu-miR-105, mmu-miR-365-3p, mmu-miR-574-5p, mmu-miR-29b-3p, mmu-miR-302a-3p, mmu-miR-290a-5p, mmu-miR-3076-5p, mmu-miR-669n, mmu-miR-698-3p, mmu-miR-1901, mmu-miR-9-5p, mmu-miR-712-5p, mmu-let-7b-5p, mmu-miR-802-5p, mmu-miR-5125, mmu-miR-764-3p,
mmu-miR-139-5p, mmu-miR-876-5p, mmu-miR-758-3p, mmu-miR-149-5p, mmu-miR-667-3p, mmu-miR-682, mmu-miR-193b-3p, mmu-miR-374c-5p, mmu-miR-466e-5p, mmu-miR-1943-5p, mmu-miR-124-5p, mmu-miR-544-5p, mmu-miR-1904, mmu-miR-1843b-5p, mmu-miR-381-3p, mmu-miR-3083-5p, mmu-miR-214-3p, mmu-miR-451a, mmu-miR-195a-5p, mmu-miR-742-3p, mmu-miR-3059-5p, mmu-miR-208a-3p, mmu-miR-200c-3p, mmu-miR-3077-3p, mmu-miR-669c-3p,
mmu-miR-1929-5p, mmu-miR-23b-5p, mmu-miR-182-3p, mmu-miR-3078-5p, mmu-miR-1b-5p, mmu-miR-683, mmu-miR-200b-3p, mmu-miR-339-5p, mmu-miR-367-3p, mmu-miR-146a-5p, mmu-miR-3108-5p, mmu-miR-142a-5p, mmu-miR-183-5p, mmu-miR-375-3p, mmu-miR-17-5p, mmu-miR-125a-3p, mmu-miR-465a-5p, mmu-miR-3100-5p, mmu-miR-344c-3p, mmu-miR-3070-3p, mmu-miR-345-3p, mmu-miR-452-3p, mmu-miR-125a-5p, mmu-miR-677-5p, mmu-miR-211-5p,
mmu-miR-208a-5p, mmu-miR-3473b, mmu-miR-376b-3p, mmu-miR-875-5p, mmu-miR-290a-3p, mmu-miR-145a-5p, mmu-miR-429-3p, mmu-miR-511-3p, mmu-miR-5101, mmu-miR-466c-5p, mmu-miR-3087-3p, mmu-miR-465c-5p, mmu-miR-1192, mmu-miR-497b, mmu-miR-7b-5p, mmu-miR-136-5p, mmu-miR-193a-3p, mmu-miR-152-3p, mmu-miR-466h-5p, mmu-miR-344f-3p, mmu-miR-18a-5p, mmu-miR-3070-2-3p, mmu-miR-494-3p, mmu-miR-302b-3p, mmu-miR-495-3p,
mmu-miR-3470b, mmu-miR-101a-3p, mmu-miR-664-3p, mmu-miR-297b-5p, mmu-miR-590-3p, mmu-miR-425-5p, mmu-miR-669f-3p, mmu-miR-203-3p, mmu-miR-5119, mmu-miR-199a-5p, mmu-miR-466b-5p, mmu-miR-34b-5p, mmu-miR-33-5p, mmu-miR-466n-3p, mmu-miR-132-3p, mmu-miR-29a-3p, mmu-miR-10b-5p, mmu-miR-325-3p, mmu-miR-345-5p, mmu-miR-210-3p, mmu-miR-669g, mmu-miR-26b-5p, mmu-miR-1199-5p, mmu-miR-155-5p, mmu-miR-5133,
mmu-miR-743b-3p, mmu-miR-96-5p, mmu-miR-23b-3p, mmu-miR-466p-3p, mmu-miR-3475-3p, mmu-miR-760-5p, mmu-miR-135a-5p, mmu-miR-544-3p, mmu-miR-3100-3p, mmu-miR-298-5p, mmu-miR-184-3p, mmu-miR-148a-3p, mmu-miR-5127, mmu-miR-223-3p, mmu-miR-32-5p, mmu-miR-466a-3p, mmu-miR-466f, mmu-miR-721, mmu-miR-1927, mmu-miR-450b-5p, mmu-miR-1981-5p, mmu-miR-218-5p, mmu-miR-374b-5p, mmu-miR-686, mmu-miR-1843a-5p,
mmu-miR-363-5p, mmu-miR-434-3p, mmu-miR-3066-5p, mmu-miR-653-5p, mmu-miR-126a-5p, mmu-miR-21a-5p, mmu-miR-503-5p, mmu-miR-2139, mmu-miR-1954, mmu-miR-505-3p, mmu-miR-679-5p, mmu-miR-669e-5p, mmu-miR-369-3p, mmu-miR-3065-5p, mmu-miR-221-3p, mmu-miR-1195, mmu-miR-199a-3p, mmu-miR-30e-5p, mmu-miR-181b-5p, mmu-miR-182-5p, mmu-miR-295-3p, mmu-miR-106a-5p, mmu-miR-431-5p, mmu-miR-452-5p, mmu-miR-690,
mmu-miR-466o-5p, mmu-miR-92a-3p, mmu-miR-376c-3p, mmu-miR-672-5p, mmu-miR-5114, mmu-miR-146a-3p, mmu-miR-208b-3p, mmu-miR-106b-5p, mmu-miR-466p-5p, mmu-miR-871-5p, mmu-miR-767, mmu-miR-706, mmu-miR-490-5p, mmu-miR-1955-5p, mmu-miR-741-3p, mmu-miR-351-5p, mmu-miR-453, mmu-miR-1264-3p, mmu-miR-759, mmu-miR-130a-3p, mmu-miR-542-3p, mmu-miR-669c-5p, mmu-miR-31-5p, mmu-miR-15b-5p, mmu-miR-320-3p,
mmu-miR-770-5p, mmu-miR-343, mmu-miR-465b-5p, mmu-miR-335-3p, mmu-miR-421-3p, mmu-miR-301b-3p, mmu-miR-882, mmu-miR-669d-5p, mmu-miR-297a-5p, mmu-miR-19b-3p, mmu-miR-467f, mmu-miR-3968, mmu-miR-713, mmu-miR-674-5p, mmu-miR-93-5p, mmu-miR-124-3p, mmu-miR-362-5p, mmu-miR-3971, mmu-miR-3097-3p, mmu-miR-466g, mmu-miR-3086-3p, mmu-miR-467g, mmu-miR-3105-3p, mmu-miR-3092-3p, mmu-miR-3106-5p,
mmu-miR-694, mmu-miR-125b-5p, mmu-miR-669m-5p, mmu-miR-294-3p, mmu-miR-344d-3p, mmu-miR-3082-3p, mmu-miR-10a-5p, mmu-miR-1894-5p, mmu-miR-1931, mmu-miR-465b-3p, mmu-miR-2136, mmu-miR-467b-5p, mmu-miR-466j, mmu-miR-342-3p, mmu-miR-378a-3p, mmu-miR-467h, mmu-miR-23a-3p, mmu-miR-185-5p, mmu-miR-688, mmu-miR-466c-3p, mmu-miR-3076-3p, mmu-miR-5103, mmu-miR-466e-3p, mmu-miR-219a-5p, mmu-miR-1188-5p,
mmu-miR-181c-5p, mmu-miR-467a-5p, mmu-miR-186-5p, mmu-miR-338-5p, mmu-miR-3103-3p, mmu-miR-3961, mmu-miR-194-5p, mmu-miR-881-3p, mmu-miR-3085-3p, mmu-miR-130b-3p, mmu-miR-466b-3p, mmu-miR-125b-1-3p, mmu-miR-339-3p, mmu-miR-204-5p, mmu-miR-1a-3p, mmu-miR-129-2-3p, mmu-miR-466k, mmu-miR-24-2-5p, mmu-miR-876-3p, mmu-miR-126a-3p, mmu-miR-30d-5p, mmu-miR-205-5p, mmu-miR-210-5p, mmu-miR-140-5p, mmu-miR-302d-3p,
mmu-miR-546, mmu-miR-141-3p, mmu-miR-148b-3p, mmu-miR-30c-5p, mmu-miR-3064-5p, mmu-miR-30b-5p, mmu-miR-883a-5p, mmu-miR-324-3p, mmu-miR-1198-5p, mmu-miR-541-5p, mmu-miR-466m-3p, mmu-miR-466d-5p, mmu-miR-1964-5p, mmu-miR-466a-5p, mmu-miR-330-5p, mmu-miR-292a-3p, mmu-miR-344f-5p, mmu-miR-28c, mmu-miR-150-5p, mmu-miR-3058-5p, mmu-miR-1898, mmu-miR-338-3p, mmu-miR-1938, mmu-miR-200a-3p, mmu-miR-20a-5p,
mmu-miR-301a-3p, mmu-miR-466i-3p, mmu-miR-760-3p, mmu-miR-3081-3p, mmu-miR-101b-3p, mmu-miR-361-5p, mmu-miR-291a-3p, mmu-miR-190a-5p, mmu-miR-450b-3p, mmu-miR-1251-5p, mmu-miR-672-3p, mmu-miR-493-3p, mmu-miR-362-3p, mmu-miR-3110-5p, mmu-miR-504-5p, mmu-miR-465c-3p, mmu-miR-384-5p, mmu-miR-25-3p, mmu-miR-29b-1-5p, mmu-miR-1934-5p, mmu-miR-27a-3p, mmu-miR-5098, mmu-miR-804, mmu-miR-1892, mmu-miR-465a-3p,
mmu-miR-1971, mmu-miR-669b-5p, mmu-miR-592-5p, mmu-miR-1930-5p, mmu-miR-1187, mmu-miR-344-3p, mmu-miR-1903, mmu-miR-24-3p, mmu-miR-665-3p, mmu-miR-24-1-5p, mmu-miR-582-5p, mmu-miR-466f-3p, mmu-miR-181d-5p, mmu-miR-3113-5p, mmu-miR-29c-3p, mmu-miR-3473c, mmu-miR-466l-3p, mmu-miR-3102-3p, mmu-miR-297b-3p, mmu-miR-687, mmu-miR-26a-5p, mmu-miR-3094-5p, mmu-miR-207, mmu-miR-509-5p, mmu-miR-34a-5p,
mmu-miR-466q, mmu-miR-181a-5p, mmu-miR-466i-5p, mmu-miR-142a-3p, mmu-miR-466m-5p, mmu-miR-693-3p, mmu-miR-291b-3p, mmu-miR-377-3p, mmu-miR-342-5p, mmu-miR-5110, mmu-miR-497a-5p, mmu-miR-292a-5p, mmu-miR-410-3p, mmu-miR-1843a-3p, mmu-miR-449a-5p, mmu-miR-466d-3p, mmu-miR-133a-3p, mmu-miR-29a-5p, mmu-miR-5120, mmu-miR-3470a, mmu-miR-466n-5p, mmu-miR-329-3p, mmu-miR-3473d, mmu-miR-350-3p, mmu-miR-1950,
mmu-miR-140-3p, mmu-miR-568, mmu-miR-3057-5p, mmu-miR-138-5p, mmu-miR-466l-5p, mmu-miR-128-3p, mmu-miR-144-3p, mmu-miR-692, mmu-miR-3101-5p, mmu-miR-1896, mmu-miR-666-3p, mmu-miR-717, mmu-miR-3473a, mmu-miR-335-5p, mmu-miR-499-5p, mmu-miR-201-5p, mmu-miR-340-5p, mmu-miR-206-3p, mmu-miR-122-5p, mmu-miR-1958, mmu-miR-222-3p, mmu-miR-1952, mmu-miR-92b-3p, mmu-miR-3074-2-3p, mmu-miR-363-3p,
mmu-miR-599, mmu-miR-146b-5p, mmu-miR-539-3p, mmu-miR-3089-5p, mmu-miR-30a-5p, mmu-miR-3098-3p, mmu-miR-709, mmu-miR-466o-3p, mmu-miR-669h-5p, mmu-miR-5104, mmu-miR-466f-5p, mmu-miR-15a-5p, mmu-miR-5135, mmu-miR-669m-3p, mmu-miR-703, mmu-miR-467e-5p, mmu-miR-7a-5p, mmu-miR-3082-5p, mmu-miR-19a-3p, mmu-miR-3095-3p, mmu-miR-5106, mmu-miR-743a-3p, mmu-miR-297c-5p, mmu-miR-344b-3p, mmu-miR-1933-3p,
mmu-miR-669o-5p, mmu-miR-878-3p
